Left arm fat percentage 23123 raw
Homo sapiens, Enrichr library UK Biobank GWAS v1

Set type: genes mapped to variants associated with a trait
Resource: https://www.ukbiobank.ac.uk/tag/gwas/

Genes (507):
AARS1, ABHD17C, ACO1, ACVR2A, ADAMTS14, ADAMTS9, ADAMTSL3, ADARB1, ADCY3, ADCY5, ADCY9, ADGRB2, ADGRB3, ADGRL2, ADH1B, ADPGK, AFF3, AGAP1, AGBL4, AIF1, AIFM1, AK5, AKAP6, AKT3, ALKAL2,
AMBRA1, ANAPC4, ANKRD31, ANKRD44, ANKS1B, ANTXR2, AP3B1, APOC1, AR, ARHGAP15, ARHGAP20, ARHGEF26, ARL14EP, ARL15, ARPP21, AS3MT, ASCL4, ASIC2, ATP2B1, ATP5MF-PTCD1, AUTS2, AXIN1, B3GAT1, BANK1, BCKDHB,
BCL7A, BDNF, BLID, BMAL1, BMP2, BNC2, BPTF, BRINP3, BRSK2, BTD, BTNL2, BTRC, C4orf33, CA8, CACNA1C, CACNA1D, CADM1, CADM2, CADPS, CAMK1G, CAMK2G, CAMKMT, CAMTA1, CARD11, CBLL2,
CCDC171, CCER1, CCNE1, CCNH, CCNT2, CDC27, CDH13, CDH20, CDH7, CDK11B, CELF1, CELSR3, CENPC, CENPW, CHORDC1, CHRDL1, CHRNE, CHST1, CIPC, CLN3, CMIP, COASY, COBLL1, COX6A1, CPNE4,
CPNE7, CRIM1, CRTAC1, CRTAM, CRTC1, CSMD1, CSMD2, CSTPP1, CTBP2, CXXC5, CYTL1, DAXX, DCAF12, DDX20, DHODH, DIAPH3, DIS3L, DLG1, DLG4, DLX6, DMD, DNAH10OS, DNAJC27, DNER, DOCK11,
DOCK3, DPYD, DUSP10, DUSP13B, DUSP6, E2F3, EBF1, EBF2, EDA2R, EDEM3, EFEMP2, EFNA4, EIF3C, ENSA, EPHA3, ERBB4, ERI1, ETAA1, ETV5, EYS, FAIM2, FAM13A, FAM9B, FANCD2, FANCL,
FBXL17, FHIT, FHL2, FIBCD1, FLT3, FOLH1, FOXO3, FPGT-TNNI3K, FTO, GABRB3, GADD45G, GAK, GALNT10, GATA4, GATB, GBE1, GFRA2, GIPC2, GIPR, GLIS3, GNAT2, GNPDA2, GON4L, GPR137, GPR26,
GPR52, GPR61, GPX1, GRIA1, GRID1, GTF3A, H2AC6, H2BC5, HAAO, HCN4, HIVEP2, HIVEP3, HLA-A, HMGB1, HNF4G, HOXA11, HOXA9, HOXC6, HR, HRH4, HSD17B12, HTR1A, HTT, HUWE1, HYDIN,
IGF1R, IGF2BP1, IHO1, IL12RB1, ILRUN, IPO9, IRS1, IRX4, ISL1, ITGAL, ITSN2, JADE2, JAKMIP3, JARID2, JHY, KCNB2, KCND3, KCNH5, KCNJ12, KCNK2, KCNK3, KCNT2, KCTD13, KDM2B, KDM4B,
KLC1, KLF13, KLF14, KLF16, KLHL24, KLHL29, KNTC1, KRTAP2-4, KRTCAP2, KSR2, LACTBL1, LAT, LCORL, LDLRAD4, LEKR1, LINC01118, LINC02898, LINGO1, LINGO2, LMO3, LMX1B, LRFN2, LRMDA, LRRC37A2, LSAMP,
LYPLAL1, MACF1, MAD1L1, MAFB, MAFF, MAGI2, MAML3, MAN1A1, MAP2K5, MAP3K3, MAPK14, MAPT, MAST3, MC4R, MCHR2, MCTP1, MDGA2, MED23, MEF2C, METTL4, MEX3A, MLLT10, MMS22L, MSI2, MSRA,
MST1R, MYH15, MYO19, MYO1E, N4BP2L2, NAALAD2, NCAM1, NDUFS3, NEDD1, NEGR1, NFAT5, NFIB, NFU1, NIM1K, NINL, NLGN1, NPC1, NR2F1, NRP1, NRXN1, NRXN3, NSUN3, NTM, NUDT12, OLFM4,
OPRM1, OPTC, OR4A47, OR4C12, OR4C46, OR5V1, OR5W2, OTOL1, OTUD7B, PARD3B, PATJ, PAX2, PCDH17, PCDH18, PDE1C, PDE4B, PDILT, PEPD, PHACTR1, PHF2, PHF21A, PIK3C3, PIK3R1, PINX1, PKHD1,
PKP4, PLA2G6, PLCB4, PML, POC5, POLR2A, POLR2L, POM121C, POU3F3, POU6F2, PPARD, PPARG, PPL, PPP3CA, PRDM2, PREX1, PRKD1, PRMT2IP, PRMT6, PROS1, PRRC2A, PRRG3, PRUNE1, PSMD9, PTBP2,
PTPRJ, PTPRN, PURG, RALBP1, RALGPS1, RANBP17, RARB, RASA2, RBM26, RBMS1, RCC1L, RELN, RERE, RERGL, REV3L, RGS17, RGS7BP, RIT2, RMC1, ROCK2, RPS24, RPTOR, RRAGD, RSPO3, RTN4,
RTN4RL1, RUNX1, SATB1, SBNO1, SCAND3, SCG3, SCN2A, SCUBE3, SCYL1, SEC16B, SEMA3F, SEMA6D, SENP7, SETBP1, SETD5, SF3B4, SGCZ, SGO1, SHISA6, SHTN1, SIK3, SLC16A7, SLC25A26, SLC25A37, SLC2A2,
SLC30A10, SLC35E2B, SLC39A8, SLC8A1, SLCO3A1, SLIT2, SLITRK6, SMAD3, SMARCC1, SNRPC, SNX19, SOCS5, SPHKAP, SPRY4, SPTBN2, SRRM2, SRSF1, SSBP2, SSH2, SSR3, STAG1, STAP1, STK24, STX1B, STXBP6,
SULF2, SURF6, SYT14, SYT16, SYT4, TAFA5, TAL1, TANGO6, TARS2, TCAIM, TCF7L2, TEF, TEX10, TEX29, TFAP2B, TFAP2D, THBS3, TLE1, TLR4, TMEM161B, TMEM165, TMEM219, TMEM69, TNC, TNKS,
TNKS2, TNRC6A, TOM1L1, TOX3, TRAF3, TRAF3IP2, TRIB1, TRIM48, TRIM65, TRIM66, TRIP12, TRPS1, TSHZ2, TSKU, TSNARE1, TTLL11, TTLL7, TULP1, UBE2E3, UBTF, ULK4, UNC79, UPK3B, USP3, USP4,
VAC14, VCAN, VEGFA, VIPR1, WBP2, WDR11, WNK1, WSCD2, WWP2, YTHDF3, ZBTB20, ZBTB34, ZBTB4, ZBTB46, ZBTB7A, ZBTB7C, ZC3H4, ZC3H6, ZCCHC13, ZCCHC7, ZDHHC21, ZDHHC3, ZEB2, ZFHX3, ZFHX4,
ZFP64, ZGPAT, ZMIZ2, ZMYM2, ZNF280D, ZNF322, ZNF521
